Organism: Arabidopsis thaliana
Source: Gene Ontology annotations
Aspect: molecular function
Evidence codes: IBA biological aspect of ancestor

Genes annotated directly (2):
- AT4G12740 (HhH-GPD base excision DNA repair family protein): enables, IBA
- OGG1 (8-oxoguanine-DNA glycosylase 1): enables, IBA

GO term: 8-oxo-7,8-dihydroguanine DNA N-glycosylase activity
Catalysis of the removal of 8-oxo-7,8-dihydroguanine bases by cleaving the N-C1' glycosidic bond between the oxidized purine and the deoxyribose sugar.
Identifier: GO:0034039
Synonyms: 8-oxoG DNA N-glycosylase activity
Parent terms: is a oxidized purine nucleobase lesion DNA N-glycosylase activity
